all-trans retinoic acid 18-hydroxylase activity
Homo sapiens, Gene Ontology annotations

Catalysis of the reaction: all-trans-retinoate + O2 + reduced [NADPH--hemoprotein reductase] = all-trans-18-hydroxyretinoate + H+ + H2O + oxidized [NADPH--hemoprotein reductase].

Identifier: GO:0062183
Parent terms: is a monooxygenase activity
Aspect: molecular function
Evidence codes: EXP inferred from experiment; IDA direct assay; IEA electronic annotation

Genes annotated directly (3):
- CYP26A1 (cytochrome P450 family 26 subfamily A member 1): enables, IDA PMID:22020119; IEA
- CYP3A7 (cytochrome P450 family 3 subfamily A member 7): enables, EXP PMID:11093772; IEA
- CYP26B1 (cytochrome P450 family 26 subfamily B member 1): enables, IEA
